forelimb digit 5 metacarpal
Mus musculus, Alliance of Genome Resources curated wild-type expression

Identifier: EMAPA:19120
Parent terms: is a metacarpal bone; part of forelimb digit 5
Aspect: anatomical structure

Genes expressed here (4):
- Col9a1 (collagen, type IX, alpha 1): (TS23, RNA in situ) PMID:21267068
- Cthrc1 (collagen triple helix repeat containing 1): (TS23, RNA in situ) PMID:21267068
- Slc38a6 (solute carrier family 38, member 6): (TS23, RNA in situ) PMID:21267068
- Ssr1 (signal sequence receptor, alpha): (TS23, RNA in situ) PMID:21267068
